microRNA set: (S)-3,5-dihydroxyphenylglycine (DHPG) 
Species: Mus musculus
Database: miEAA, SM2miR mature

microRNAs (91):
mmu-miR-96-5p mmu-miR-202-5p mmu-miR-1899 mmu-miR-675-3p mmu-miR-21a-3p mmu-miR-697 mmu-miR-878-3p mmu-miR-1897-5p mmu-miR-1224-5p mmu-miR-686 mmu-miR-188-3p mmu-miR-292a-5p mmu-miR-875-5p mmu-miR-208b-3p mmu-miR-181a-2-3p mmu-miR-293-3p mmu-miR-302c-5p mmu-miR-200a-3p mmu-miR-141-5p mmu-miR-1192 mmu-miR-470-5p mmu-miR-669c-5p mmu-miR-140-5p mmu-miR-466f-3p mmu-miR-1187
mmu-miR-467b-3p mmu-miR-182-5p mmu-miR-877-5p mmu-miR-1900 mmu-miR-146b-3p mmu-miR-370-3p mmu-miR-200c-5p mmu-miR-693-3p mmu-miR-105 mmu-miR-693-5p mmu-miR-742-5p mmu-miR-741-3p mmu-miR-1190 mmu-miR-1898 mmu-miR-196b-5p mmu-miR-202-3p mmu-miR-302b-3p mmu-miR-682 mmu-miR-135a-1-3p mmu-miR-193a-3p mmu-miR-331-5p mmu-miR-18b-5p mmu-miR-345-3p mmu-miR-680 mmu-miR-871-5p
mmu-miR-293-5p mmu-miR-653-5p mmu-miR-455-5p mmu-miR-196a-5p mmu-miR-10b-3p mmu-miR-294-5p mmu-miR-19a-3p mmu-miR-292a-3p mmu-miR-19a-5p mmu-miR-615-5p mmu-miR-294-3p mmu-miR-291a-3p mmu-miR-671-5p mmu-miR-375-3p mmu-miR-19b-3p mmu-miR-471-5p mmu-miR-678 mmu-miR-327 mmu-miR-493-3p mmu-let-7b-3p mmu-miR-742-3p mmu-miR-463-3p mmu-miR-208a-3p mmu-miR-465a-5p mmu-miR-291b-5p
mmu-miR-876-3p mmu-miR-463-5p mmu-miR-450b-5p mmu-miR-302a-5p mmu-miR-1928 mmu-miR-291b-3p mmu-miR-590-3p mmu-miR-743b-3p mmu-miR-183-5p mmu-miR-881-5p mmu-miR-654-5p mmu-miR-125b-1-3p mmu-miR-298-5p mmu-miR-709 mmu-miR-1199-5p mmu-miR-10b-5p
